# PD243110

Organism: Homo sapiens
Source: Probes & Drugs

Targets (4):
- KDM4E (lysine demethylase 4E): biochemical pActivity 4.55
- MAPKAPK2 (MAPK activated protein kinase 2): biochemical pActivity 4.07
- FBXO3 (F-box protein 3): biochemical pActivity 4.75
- AMPC: biochemical pActivity 4.6
